# WD repeat domain containing (WDR)

Organism: Homo sapiens
Source: HGNC gene groups

References: PMID:27991561.

Members (271):
AAAS, AAMP, AHI1, AMBRA1, APAF1, ARPC1A, ARPC1B, ATG16L1, ATG16L2, BCAS3, BOP1, BTRC, BUB3, CDC20, CDC20B, CDC40, CFAP251, CFAP43, CFAP44, CFAP52, CFAP57, CHAF1B, CIAO1, COP1, COPA,
COPB2, CORO1A, CORO1B, CORO1C, CORO2A, CORO2B, CORO6, CORO7, CSTF1, DAW1, DCAF10, DCAF11, DCAF12, DCAF12L1, DCAF12L2, DCAF13, DCAF4, DCAF4L1, DCAF4L2, DCAF5, DCAF6, DCAF7, DCAF8, DCAF8L1, DCAF8L2,
DDB2, DENND3, DMWD, DMXL1, DMXL2, DNAAF10, DNAI1, DNAI2, DNAI3, DNAI4, DPH7, DTL, DYNC1I1, DYNC1I2, DYNC2I1, DYNC2I2, EDC4, EED, EIF2A, EIF3I, EIPR1, ELP2, EML1, EML2, EML3,
EML4, EML5, EML6, ERCC8, FBXW10, FBXW10B, FBXW11, FBXW12, FBXW2, FBXW4, FBXW5, FBXW7, FBXW8, FBXW9, FZR1, GEMIN5, GNB1, GNB1L, GNB2, GNB3, GNB4, GNB5, GRWD1, GTF3C2, HERC1,
HIRA, HPS5, IFT122, IFT140, IFT172, IFT80, KATNB1, KCTD3, KIF21A, KIF21B, LLGL1, LLGL2, LRBA, LRWD1, LYST, MAPKBP1, MED16, MIOS, MLST8, NBEA, NBEAL1, NBEAL2, NEDD1, NLE1, NOL10,
NSMAF, NUP37, NUP43, NWD1, NWD2, PAAF1, PAFAH1B1, PAK1IP1, PALB2, PAN2, PEX7, PIK3R4, PLAA, PLRG1, POC1A, POC1B, PPP2R2A, PPP2R2B, PPP2R2C, PPP2R2D, PPWD1, PREB, PRPF19, PRPF4, PWP1,
PWP2, RACK1, RAE1, RBBP4, RBBP5, RBBP7, RFWD3, RIC1, RMC1, RPTOR, RRP9, SCAP, SEC13, SEC31A, SEC31B, SEH1L, SHKBP1, SKIC8, SMU1, SNRNP40, SPAG16, STRAP, STRN, STRN3, STRN4,
STXBP5, STXBP5L, TAF5, TAF5L, TBC1D31, TBL1X, TBL1XR1, TBL1Y, TBL2, TBL3, TEP1, THOC3, THOC6, TLE1, TLE2, TLE3, TLE4, TLE6, TLE7, TRAF7, TULP4, UTP15, UTP18, UTP4, WDFY1,
WDFY2, WDFY3, WDFY4, WDHD1, WDR1, WDR11, WDR12, WDR13, WDR17, WDR18, WDR19, WDR20, WDR24, WDR25, WDR26, WDR27, WDR3, WDR31, WDR33, WDR35, WDR36, WDR37, WDR38, WDR4, WDR41,
WDR43, WDR44, WDR45, WDR45B, WDR46, WDR47, WDR48, WDR49, WDR5, WDR53, WDR54, WDR55, WDR59, WDR5B, WDR6, WDR62, WDR64, WDR7, WDR70, WDR72, WDR73, WDR74, WDR75, WDR76, WDR77,
WDR81, WDR82, WDR83, WDR86, WDR87, WDR88, WDR89, WDR90, WDR91, WDR93, WDR95P, WDR97, WDSUB1, WDTC1, WIPI1, WIPI2, WRAP53, WRAP73, WSB1, WSB2, ZNF106

Further genes annotated to more specific terms (3):
BRWD1, BRWD3, PHIP

Identifier: HGNC group 362
Child terms with annotated genes: Bromodomain and WD repeat domain containing (3)
